Organism: Mus musculus
Source: miEAA, GO Annotations indirect mature

microRNAs (7):
mmu-miR-146a-5p, mmu-miR-146b-5p, mmu-miR-301b-3p, mmu-miR-3082-5p, mmu-miR-3102-3p, mmu-miR-466m-3p, mmu-miR-466o-3p

microRNA set: polyspecific organic cation:proton antiporter activity (GO:0140968)
